Relations of Homo sapiens EZH1 in MSigDB transcription factor motif sets, through Pathway Commons

EZH1 has its expression controlled by FOXF2; FOXO1; FOXO3; FOXO4; FOXQ1.